WB 4101
Homo sapiens, DGIdb

Targets (7):
- ADRA1A (adrenoceptor alpha 1A): inhibitor; GuideToPharmacology
- ADRA1B (adrenoceptor alpha 1B): inhibitor; GuideToPharmacology
- ADRA1D (adrenoceptor alpha 1D): inhibitor; GuideToPharmacology
- ADRA2A (adrenoceptor alpha 2A): inhibitor; GuideToPharmacology
- ADRA2B (adrenoceptor alpha 2B): inhibitor; GuideToPharmacology
- ADRA2C (adrenoceptor alpha 2C): inhibitor; GuideToPharmacology
- DRD1 (dopamine receptor D1): DTC
